# pair

Organism: Homo sapiens
Source: Harmonizome dataset GeneRIF Biological Term Annotations
Set type: biological term
Association: gene-biological term associations from literature-supported statements describing functions of genes
Measurement: association by literature curation

Genes (228):
ABCD1, ACADVL, ACSL6, ACVRL1, ADRB2, ALAS2, ANKH, APEX1, APOA1, APOBEC3F, AR, ARF4, ARX, ATN1, ATRX, AXL, BDNF, BRCA1, BTLA, C1R, C5, CACNA1A, CACNA1F, CADM1, CBS,
CCDC40, CCL2, CCL20, CCL23, CCM2, CCNC, CCR2, CCR5, CCR6, CD1A, CD27, CD44, CD69, CD70, CDH1, CFH, CFTR, CHIA, CHIT1, CHST6, CKAP4, COL18A1, COL2A1, COMMD1, CR2,
CRKL, CRTAM, CRYAB, CRYGD, CXCL12, CXCL13, CXCL16, CXCR4, CXCR5, CYB561, CYP3A5, DCHS1, DHFR, DICER1, DRD4, DYSF, EGFR, EIF2AK3, EML1, ESR1, F10, F7, FANCG, FANCI, FANCL,
FARSB, FAT4, FBN1, FKBP10, FLNA, FLT3, FN1, FRA1E, GEN1, GNS, GP1BA, GRN, HCAR3, HIF1A, HLA-A, HLA-G, HRAS, HSPB2, IDDM9, IL1RN, IL4, ITGA1, ITGAE, ITGAV, ITGB4,
JAK2, KCNQ2, KDR, KIR2DS4, KIR3DL1, KIR3DS1, KIRREL2, KIT, LAMA2, LDLR, LGALS1, LMBR1, LPIN2, LRRC49, LRRK2, LY96, MAFB, MAGT1, MBL1P, MBL2, MBNL1, MC4R, MDM2, MGMT, MIP,
MITF, MPG, MPZ, MRC1, MSH2, MT-CO3, MTM1, MYH9, NFKB1, NFKB2, NOS3, NOTCH1, NOTCH3, NPHS1, NR3C1, NSD1, NUP98, OGG1, OTOF, OXTR, P2RY12, PARK7, PAX3, PCDH11X, PCDH11Y,
PCSK1, PDCD10, PDE6A, PIF1, PITX2, POLA1, POLE, POLG, POLI, POLK, POLL, PPM1E, PPM1F, PPOX, PRDM7, PRDM9, PRKN, PRNP, PROP1, PRSS12, RAE1, RDH5, RNR2, RNU4-1, RPA1,
RPRM, RS1, S100P, SATB2, SCN1A, SERPINI1, SLC15A1, SLC2A1, SLC2A3, SLC40A1, SLC67A1-AS, SLC6A3, SLC6A4, SLC9A6, SMN1, SMN2, SOD1, SOX2, SPIN1, STAT6, SYN3, TCIRG1, TGFB1, TGFB3, TGFBR1,
TGFBR2, TGM6, THAP10, THY1, TIMP3, TMEM8B, TNFRSF11A, TNFRSF14, TNFRSF25, TNFRSF6B, TNFSF13B, TNFSF15, TOP1, TP53, TP73, TPM2, TRIM37, TYMP, UBE2T, UCP2, UGT2B17, USH2A, VCP, VHL, WAS,
WDR62, WFS1, WT1
